Set: FOSL2_HepG2_hg19_2
Species: Homo sapiens
Database: Harmonizome dataset ENCODE Transcription Factor Binding Site Profiles
Set type: transcription factor binding site profile
Association: gene-transcription factor binding site profile associations by binding of transcription factor near transcription start site of gene in cell line
Measurement: transcription factor DNA-binding by ChIP-seq

Genes (1025):
ALDH3A2, RIN1, CCDC144CP, PHF21A, NCOA4, SP5, RCOR1, RAPGEF1, TMTC4, TMEM87B, POLR1D, SNX24, CA9, HSD17B2, APOBEC3B, SLC20A2, LINC01011, LOC100506746, XKR7, SULT6B1, BMS1P1, TOMM40L, TBC1D3H, ZBTB43, NPAS4,
E2F6, OR4F29, HTR5A, ZNF219, MAP7D1, HAVCR1, FAM197Y2, DLG4, GTF3A, EPHA2, C3orf52, APOC1, DHRS3, KIAA0319L, ZNF362, BHLHA15, LEKR1, HERC2, WASHC2A, HMGN4, RPAP3, GLRX, SNAR-C3, CPLX2, PKD1,
SACM1L, SPTBN5, TBC1D3B, ZC3H12D, MTRNR2L3, TUBB6, PSME4, VTRNA1-1, WASHC1, WASH2P, SNAR-G1, PKN1, EXD1, ZNF764, SDSL, NDUFS7, KNL1, RNU12, CA5A, SMN1, LOC285074, MRPS15, MYL6B, AKR1C1, SNAR-A13,
LOC145837, SNAR-A6, PSG3, CCL20, DAGLA, POMZP3, H2AC21, ZNF233, CYTOR, CA13, GAB2, SNORD38B, MAST2, H2BP1, TSPY8, SNAR-A11, ABCA15P, FAM86EP, LPAL2, PRR7, PLGLA, EPS8L2, POLR2J, FAM111B, CIMAP1D,
SPAG7, MIR561, TTC28, LAMP1, RETREG2, SEC14L1, PRXL2A, NBPF10, FAM138E, IDS, AQP7P1, MIR3675, SFN, NQO2, PPP1R15A, TFDP1, CLDN7, MIR4761, H2AC20, RUMY1, MIR3180-4, UCHL5, MIR4715, RRN3P3, FLJ36000,
LOC613037, GUSBP3, MIR4449, ASB9, NSUN5P2, TEKT4P2, REXO1L2P, MST1P2, PSMF1, ZMYND11, CRYBB2P1, SYT8, PCK1, TYW3, FXYD2, HPD, TRAPPC12, MRPS11, TPM2, AAK1, SMIM14, RAP2B, ETV4, DUSP6, STARD10,
ACSM2A, MT2A, IQCN, SAMD10, FTL, CLU, LOC643770, ACADVL, ANTXR1, USPL1, SERPINE1, PILRB, DNM1P35, PTP4A2, AFTPH, DNAJC5B, TRMO, SERPINA1, FAM24A, PRSS36, ABCC6P1, ACY1, GTF2H2, EIPR1, DDX11L10,
PPIAL4D, PEX6, PSMD9, RBM7, RUMY4, DNM1P41, LOC642361, SGK2, CSNK1E, ZNF165, SGMS2, YAP1, FAM86C1P, MBLAC1, SNORD114-21, NAGPA, PPIAL4C, SAXO2, ERCC1, GTF2IRD1, SNAR-A10, MYH16, COMMD4, AQP7P3, MAB21L4,
ARB2BP, SNAR-A4, BCL3, KCTD20, RAB11B, H2AC19, CDRT15P3, GUSBP2, SNAR-C5, KLRC3, SNORD114-20, H2AC15, BOLA2, MDC1, MIR4645, MTMR4, APOB, UBE2Q2P2, VEZF1, NAT8, RIMBP3B, ARHGEF35, HERC2P3, H3C15, PMS2P1,
RRM2, RBM25, MIR549A, PLEKHG2, TMEM212, GTF2IRD2B, ELL, CBY3, NF1, SHC3, BFSP1, KLF10, UBXN4, H3C14, SNAR-B1, LOC100128531, PRR20B, CTSO, NOTCH2, TSPY4, NOS3, MIR663B, MED17, CD9, LDLRAD1,
MFN2, RHOF, SLC25A45, FAM86B2, WHAMMP2, SEC16B, MST1, CDC7, RNF103-CHMP3, PXT1, PRNP, POLR3E, PSG8, OR4F16, DANCR, RRN3P1, GPAT3, SLC25A28, FGF7P3, MGST2, COBL, CSRNP1, ZNF620, ENO1, MEIOB,
NEURL2, CCDC159, PRR20D, SRGAP2B, CNPPD1, CACNA1H, ANKRD53, ANKRD36B, ERBB3, APOH, GPX4, PALD1, SLC7A5, PBDC1, FAM157B, ATP8B3, SPACDR, IBTK, GPR83, CRKL, SNAR-A8, LOC100093631, MROH6, PHF10, NID1,
CKMT1B, RNF34, MIR30B, C10orf67, CHEK2, GPR39, TBC1D15, H3C13, SNORD114-22, SNAR-A1, LOC645166, NINL, H2AC4, ID1, UBALD1, FAM99A, OCSTAMP, MTRNR2L10, CHI3L2, RPS29, SLC9B2, SPDYE8, EFNA1, AFF1, MYDGF,
RGPD6, NR1D1, REPIN1, OR3A2, FAM27B, H2BC13, GBE1, LINC00273, VAMP5, G6PC1, SLX1A-SULT1A3, ELANE, DDB1, CACUL1, MIR7-3HG, CLCN6, GTF2IP1, HERC2P2, POLG, DYNLT4, NOMO2, GRSF1, DLX4, ENC1, HAL,
IKBKG, TOR1AIP2, SNAR-A12, LOC730668, GSPT1, HSCB, KRT5, DNAJB1, MAD2L1BP, MIR4485, TNFAIP3, TMEM245, MIR4462, KLF9, VTRNA1-3, TBC1D3C, NTN4, URGCP-MRPS24, MIR3193, KBTBD6, SH2D5, SLC2A8, LOC645513, ALDH7A1, ZNG1B,
RHOC, CYP4F24P, F3, SPINT1, FRG1BP, PARP4, ZNF148, ZNG1F, RIMBP3C, LINC00239, KPNA7, HDAC7, CKMT1A, RAB39B, OPN1SW, ZFP91-CNTF, MIR3926-2, STX18, WASF2, MRPL46, RPH3AL, FAM138B, MIR4756, HPR, SNAR-A3,
HIGD1A, EIF3J, RDH12, RIN2, MISP, TMEM184A, LOC606724, SPATA12, MIR4505, FAM138F, PRR20C, TUBA1C, STAG3L2, MNT, PA2G4P4, PHETA1, RPPH1, UGT2A3, PLS1, GOLGA6A, ISG20, LGALS1, MSANTD3, C8B, SPATA2,
LYSMD3, GOLGA6D, CDK11A, ANG, LOC642846, ALOXE3, NOMO3, SACK1G, H4C12, ZBTB40, SNORA26, DISP1, LCK, MTMR9LP, LOC100286922, H2AC12, TVP23C, CAP2, SCARNA27, PLEKHM1P1, AMMECR1L, PKD1P1, ARFGAP1, HNMT, NBPF11,
SOAT2, APOA2, EPCAM, ABCD1, SNORD114-24, RGPD2, DDX11L2, PDPR, MIR3180-5, UPP1, TSPY3, GGT5, TMEM105, GTF2H2C, TIA1, MPV17, LOC654342, RASA4CP, RALB, FBXO2, SLC7A6, MAFF, NOCT, DHX32, TUBB3,
PTAFR, CYP3A5, SULT1A3, GOLGA6C, TUBGCP3, EIF3CL, FUNDC2, FAM138A, SOCS5, TCAF1, NME1, H2AC14, ELOA3BP, PPIAL4G, POLR2J3, SNAR-C1, DDX12P, TFF1, H2BC21, MTRNR2L6, HSD17B7, FAM13C, GPT2, PPP2R5B, NPIPB3,
BORCS7-ASMT, ZFP91, CD109, PAFAH1B2, INHA, KLHL41, CYP4F11, PI4KAP2, AVPI1, ANKRD20A3P, HEXB, LINC00240, MRPL23-AS1, TMEM41B, SNORD139, ARL17A, RNF123, CTSA, ALDH1L1, HBA2, ANKRD36, ZSCAN31, MIR4434, LINC00339, STAG3L3,
MCTS2, RNU6ATAC, MIR3180-3, TBCA, ELF1, NSUN5P1, PFN1P2, TSPO2, LOC100506990, DHRS4L2, SSUH2, SCAF1, MIR146B, RBPMS, CFAP418, SMIM24, FAM138C, AGT, SLC26A9, AOPEP, ACOT1, LOC154761, ENO1-AS1, CCDC144A, MTRNR2L2,
SLC20A1, HMOX1, RGPD8, RAB30, SNAR-A9, LOC647323, RAB17, MED1, CIDEC, ORM1, EEF2KMT, MMP20, RO60, WASH5P, NOMO1, RASSF3, IGFBP1, CHP1, SLC45A4, SMCO4, SLC7A5P2, AZGP1P1, DYNC1H1, RND1, HIC2,
SNORD114-23, PHF19, ASXL2, FAM86FP, WDR74, RHBDF1, H4C4, UCKL1, NEK2, OR4F21, EIF5, UVRAG, LIMS3-LOC440895, SNAR-A5, EMP3, EMC6, ABCC6, FAM90A1, GOLGA6B, S100A2, LTBP3, STAB1, SCARNA16, PTGR1, LOC439994,
THOC6, GSTA4, NR1I3, LIMK1, TBC1D3P1-DHX40P1, SHPK, SNX29P1, SNX16, SLC7A2, IRF2BP2, APOBEC1, JAK2, PFKFB1, CRYZ, STK40, ABCC6P2, NBPF15, CCDC121, GTPBP1, NEMF, HP, PVRIG, PRMT5, ACSS3, ANP32E,
SULT1A4, MIR3180-2, TMIGD1, CGB3, TMC7, ZNF76, LINC00862, NIBAN2, INSM2, IL32, SUMF2, PPIAL4A, MTHFR, VPS33A, PTPRH, ZNF512B, TCEANC, IQSEC3, SLC67A1-AS, LOC100499194, TKFC, PLGLB1, CITED2, SMN2, RMND5A,
PSG9, GADD45A, RTN4, FRG1, OR3A3, MIR1976, LOC440028, WASH3P, SMA4, LOC399715, TDRD9, LGR5, SNORD46, TPP1, VNN1, UBC, DUSP14, CEACAM18, LPXN, BOLA2B, PCMT1, LOC100287792, DOCK7, ZNG1C, ROCK2,
H2BC14, C5orf15, TGFBR2, MAN1A1, KRT18, RAPGEF5, NCOA7, SPHK1, NME1-NME2, CCDC198, ZNRF1, NLRC4, RAD18, TBC1D3, SLC11A1, KRT8, LOC100288778, H4C11, CTTN, PLA2G10, ORM2, NEU1, STAT6, FAM86C2P, BST2,
RAB4B-EGLN2, TF, ZNF3, TMEM205, SLC45A3, MTRNR2L1, CASTOR2, CDC42BPG, TBC1D3F, SEPTIN7P9, SNAR-C2, DDIT3, SP140L, PRAP1, SNORD55, IL20RB, CTNS, CARD16, AHI1-DT, NOTCH2NLA, PSMD14, STAG3L1, TCP10L3, LOC391322, TMBIM1,
ROPN1B, MIR663A, PRR20E, PRECSIT, DMXL1, PUS10, BTBD19, CCL15, APOL1, GABARAPL1, PIP5K1A, ERRFI1, MIR4713, EIF3C, POLDIP3, RASSF10, OBSL1, ZYX, AKR1B10, CYP2B6, AMBP, PRR20A, NPC1, BLVRB, CALCOCO2,
C10orf90, SLC5A11, AGBL5, SLC7A5P1, EGLN1, PKD2L2, FGA, BCRP3, LOC100288069, GGTLC2, LOC100505782, PMS2P2, B3GALNT2, CASD1, DISC1, SLC27A5, NDRG1, GNG5, PTP4A1, RAB37, CDK11B, RUMY2, ZBTB7B, MCL1, RNU4ATAC,
ROPN1, SH3RF1, GUSBP15, ZKSCAN1, TES, ANKRD20A2P, PRM1, PARP2, H2AC18, SIT1, LOC642236, DUSP1, RPS6KA1, GMDS, PLCE1, DAGLB, HOXC10, TRIB1, MIR4737, NAA20, KDF1, MIR3142, SNUPN, OR4F3, SERPIND1,
STX3, GPN1, KRTAP5-7, FAM157A, ZNF717, GTF2H2B, PLA2G2E, FBXO44, ARSB, CYFIP1, SNAR-D, SBK3, ILF2, HCG11, GTPBP2, LOC100190986, IRS1, VTRNA1-2, TAX1BP3, DNM1, SERPINA3, FAM138D, ENOSF1, LONRF3, PPIAL4E,
LOC100133091, FLJ42351, CUEDC1, TNFRSF12A, PCGF5, MIR3926-1, CRLF2, LOC339807, LOC100134868, MST1L, CMC1, TRIM41, DHRS2, ZNF710, LMNA, SLX1A, TTTY20, AHNAK2, SELENOP, H2BC18, SNORD83A, RHBDF2, GTF2H2C_2, SLC51A, FGF7P6,
BCAP31, SLX1B, IFRD1, ACSM2B, ITIH4, LNX2, SERPINB8, RBP4, PPIAL4F, KRTAP10-6, TTI2, MTRNR2L4, PEX13, MIR7-3, ROCK1P1, ZFAND3, SNAR-A7, TFE3, SLFN12, STAM, GTPBP4, KLRC2, HSD17B7P2, EFL1, DPP9,
RNU11, SNAR-A14, RNASE4, EGR2, UGT2B7, MMP19, H4C14, TVP23C-CDRT4, CELSR3, RPS8, ADGRF3, GOLGA6L5P, FNBP4, MIR4461, MIR4638, PLGLB2, EAPP, TSPY1, LINC03042, TMEM144, GBP2, MAP2K3, CRBN, H3C2, HRCT1,
SLC22A10, H2AC6, PMS2P5, MIR4648, PHLDA2, MIR4516, SNHG20, ANKRD30BL, WHAMMP3, MIR3180-1, ANXA11, SHF, SNAR-A2, H4C8, LOC440910, C11orf71, H2BC15, REXO2, H2BC20P, FAM27C, OTOAP1, DUX4L4, ZNG1A, LEFTY1, COQ10B,
POGLUT3, UCN2, LINC00114, SNORD38A, NBPF7P, TRIM25, LOC100132352, ELOA3P, APOC1P1, ANKRD1, FAM184A, BCAR1, GALT, FAM86HP, OSGIN1, SAA4, BORCS7, LOC100133920, LOC613038, RAB4B, AHSG, ZNF850, DPY19L2P1, C2orf78, H4C15,
H2BC4, ZNF554, SNAR-B2, SLX1B-SULT1A4, MYRF-AS1, TSPY2, FADD, RIMBP3, KDSR, CENATAC, IGFBP6, ZNF227, MIR4733, POLR2J4, POLR2J2, ZNG1E, H2BC12, MIR1973, NBPF9, LOXL4, LYPLA2, HS3ST3B1, CTNNA1, FUT5, ACYP2,
NGRN, WASHC2C, AHI1, PAPLN, SLC16A5, LASP1, TP53INP2, DNAJB3P, REXO1L1P, MELTF, MIR3143, GSG1, SELENOI, NFATC2, ZNF217, TJP2, VAV2, H2AC13, FOSL2, POM121, NCDN, TMEM216, HCFC1R1, RGPD5, WASH7P,
MTRNR2L8, GTF2IRD2, UBE2Q2P1, POLD4, NR0B2, MIR3148, PSMB3, VNN3P, UNC5CL, RRAS, CGB1, LOC388242, SNAR-C4, H4C5, H4C2, HK2, MIR4471, PDXDC2P-NPIPB14P, PAEP, FAM86B1, PHAF1, IL31RA, GSTO1, MIR4521, PLEKHA7
